Organism: Homo sapiens
Source: Rat Genome Database disease ontology annotations
Evidence codes: IAGP association of genotype and phenotype

Genes annotated directly (1):
- NSD2 (nuclear receptor binding SET domain protein 2): IAGP from ClinVar; IAGP from OMIM; IAGP from ClinVar PMID:11252005; 5 more

Disease: RAUCH-STEINDL SYNDROME
This disease is characterized by poor pre- and postnatal growth, characteristic dysmorphic facial features, and variable developmental delay with delayed motor and speech acquisition and impaired intellectual function. The phenotype represents a mild form of Wolf-Hirschhorn syndrome.
Identifier: DOID:9004360
Synonyms: NSD2-RELATED CONDITION; RAUST; WOLF-HIRSCHHORN LIKE SYNDROME
Parent terms: is a intellectual disability; is a Developmental Disease
